Transcription factor: Batf (basic leucine zipper transcription factor, ATF-like) (part 3 of 4)
Species: Mus musculus
Database: TFLink, small- and large-scale evidence

Targets, continued:
Ube2t, Rbm38, Kif14, Rps6kb2, Samd11, Als2cl, Ppig, Gm10382, Pfkl, Mtmr12, Iglj2, Fpgt, Gtf2ird1, Uxt, Psmc3, Sos1, Itgb7, R3hdm4, Inhca, Fbxl20, Yars2, Tbc1d7, Irf2bp2, Ydjc, Slc11a1,
Cltb, Mrm2, Tm2d1, Ca9, Mapre1, Cyb5r2, Iffo1, Igf2, Naglu, Ddx20, Tmem258, Tfap2c, Pik3r4, Krit1, Cebpg, Selenoi, Tnfrsf4, Tmc3, Ppm1b, N4bp2l1, Fmnl1, Impact, Caly, Cd59b, Kremen1,
Zbtb22, Mdh1, Tll2, Lyar, Gem, Slc8a2, Gle1, Tmem100, Zfp101, Trim34b, Met, Cep162, Fam131a, Timm17a, Mcub, Hlx, Sulf2, Cd164, Uox, Tbc1d10b, Utp3, Large1, Ccdc92, Syngr1, Gnas,
Cd4, Lrrc74b, Flt4, Phgdh, Kdm4b, Spef2, Sqle, Adamtsl4, Adamts14, Ttc41, Arpc5l, Caprin2, Areg, Cmpk1, Hipk2, Ankrd24, Uck2, Epha8, Rims4, Ikbip, Pcx, Apoh, Ubxn11, Exo1, Slc6a8,
Zfp455, Ccdc162, Rfc4, Slc38a1, Shq1, Zfp36l1, Pglyrp2, Rasgrp4, Iars1, Cdk11b, B3galt2, Gigyf2, Abhd17a, Cenpq, Gpaa1, Lrguk, Tank, Uso1, Sgpl1, Ppm1a, Cdca3, Cycs, Calm1, Fbxl6, Cwc27,
Bcl9, Slc2a8, Chchd3, Gm21738, Csta3, Coa6, Zfp511, Csnk2a1, Tprg1l, Cnrip1, Sptssa, Ak5, Nap1l3, Chil5, Gtf2f2, Stoml2, Mast3, Mvb12a, Gadd45a, Nck1, Pnp, Ggt1, Dzip3, Fam234a, Mtdh,
Mocs3, Slc19a1, Xpc, Fzr1, Aamdc, Zfp407, Ece2, Rnf215, Pofut4, Plekhm3, Tpx2, H2-T24, Wdfy2, Tzmp1, Ube2h, Zfp971, Glra1, Senp2, Adck2, B930094E09Rik, Idua, Thap3, Plxna4, Fnip1, Higd2a,
Zrsr2, Chid1, Chd6, Acsl3, Bhlhe40, Kctd1, Tomm22, Iftap, Rnf7l, Mpnd, Fez2, Slc35c1, Sell, Ust, Arl5c, Ttc39d, Srsf4, Phf19, Abcc5, Cry1, Cebpzos, Stn1, Cenpe, Ikbkb, Sbno1,
Egflam, Psma5, Srek1ip1, Bend7, Thoc6, Lin7b, Cdkn2c, Pced1a, Upk3bl, Meaf6, Prxl2a, Ca13, Lef1, Stab1, Chsy1, Duoxa2, Ap3m1, Nipsnap1, Vamp1, Zfp622, Tecr, Urm1, Nf2, Ndufaf2, Ankmy2,
Limd2, Kcnmb4, H2ac22, C1ql4, Gde1, Tnxb, Plpbp, Il16, Abraxas1, Fbxo22, Zfp62, Clybl, Snx32, Mgat2, Wdr90, E2f3, Slc17a8, Cep20, Phtf1, Lpar6, B3gat3, Tap2, Zgrf1, Impa2, Sars2,
Echs1, Anapc11, Irf4, Elf4, Ndrg3, Ksr1, Adra2b, Cul1, Fancl, Nkx3-2, Zfp146, Msrb1, Ccdc117, Ttc33, Wapl, Ccng2, Chrna9, Exoc2, Fam76a, Ankrd37, Dhx15, Nckap5l, Kdm4a, Lonrf1, Rbm3,
Shld2, Myo9a, Zfp933, Akna, Atp6v1a, Dusp1, Lins1, Sgpp1, Rnasek, Cnot7, Ptprs, Dazap2, Jdp2, Macrod1, Spdl1, Ddx18, Surf4, Trim21, Ercc4, Slc35e2, Tmem63b, Parn, Them6, Dhrs1, Klhl28,
Slc1a5, Zfp1006, Ywhah, Rock1, Il1rap, Mlxipl, Fubp1, Mccc2, Traf3, Ears2, Scg5, Dapk2, Bag3, Edrf1, Romo1, Art2b, Dcp2, Uba52, Hnrnpl, Gstp3, Il20ra, Tm6sf1, Imp3, Ccdc150, Dock6,
Rcc1l, Eif3g, Aloxe3, Diablo, Rnf113a2, Iqsec2, Heg1, Antxr2, Depdc1b, Boll, C1s1, Eef2, Klrk1, Akr1b8, Aup1, Cep192, Orai2, Dmac1, Emc9, Calr3, Mrpl34, Pnpt1, Vcf2, Prxl2c, Tgtp1,
Naa20, Rcan1, Nkiras1, Ppp2r2d, Zfp516, Adnp, Thap12, Ift52, Spcs3, Cic, Timcc, Dnajc5, Kctd12, Ccdc69, Luzp1, Cnot9, Ppp1r18, Ptpn23, Ropn1l, Ifnar2, Gm27029, Imp4, Rrs1, Rora, E2f8,
Aasdh, Cspp1, Tnfsf11, Mamstr, Ccdc62, Ctcf, Psmd4, Zfp422, Aplp2, Ube2d1, Dpy19l3, Prkci, Abcc4, Rilp, Traj37, Cstf1, Prss32, Puf60, Cnnm2, Trim72, Nbeal2, Zfp513, AI854703, Sart1, Ctdp1,
Cenpu, Mbnl1, 4933406P04Rik, Zfp11, Slc35a3, Spry4, Tmx1, Gm4922, Baz2b, Utp23, Ywhaz, Dnajc19, Nalf2, Pdxp, Ncs1, Rab3ip, Yipf5, G6pdx, Chd1l, Rad51c, Polq, Kpna2, Thrb, Prodh, Clpx,
Eid1, Plagl2, Pdcd4, Zfp763, Rtn3, Zfp790, Tctn1, Ube2e3, Zfp318, Actl6b, Nkapl, B4galt3, Tigd5, Dctn6, Rrm2b, Xpa, Washc1, Nt5m, Rab3d, Gpat4, Mab21l3, Smpd4, Pspc1, Mxd3, Gosr1,
Hars2, Bsn, Nbr1, Cr2, Farp1, Nr2c1, Adcy10, Spag1, Pax5, Grm8, Sel1l, Ctsl, Mark2, Arhgap12, Atxn7l3, Sec31a, Atp5mg, Dpm3, Rab12, Tnfrsf12a, Lrrc41, Gpr19, Wasf1, Clcn7, Mad1l1,
Pink1, Myo5a, Pcdhgc5, Zmynd19, Dag1, Lsm10, Zfp712, Axdnd1, Cd5, Mndal, Ocrl, Nfatc2ip, Plekha8, Arhgef10, Gabbr1, Amd1, B4galt5, Ext1, Ano8, Gm10840, Rnaseh2c, Selenot, Mis18bp1, Mllt11, Iqgap2,
Atxn7, Rps7, Zmynd12, Fbxo31, Ssr4, Lnpep, Sirt7, Rnf225, Pinlyp, Ltbp4, Map2k3, Nphp3, Slc25a40, Bcl2l1, Zfp800, Lrp12, Myo3b, Traj21, Capn15, Htra2, Skic3, Pcnx3, Dcst1, Fuca2, Cyb5rl,
Eif4a2, 4930550C14Rik, Pafah2, Fbxw17, Prpf18, Pkig, Arhgap24, U2surp, Cfap20, Phldb1, Glb1, Ubr5, Gm8369, Atp5mc2, Myo1e, F930015N05Rik, Sf3a2, Lrsam1, Ccnd3, Vps35l, Tsc1, Ccdc34, Rusf1, Slc38a7, Misp3,
Reep4, Vldlr, Maip1, Fam53a, Scn1b, Pck2, Morn1, Ccnj, Traj32, Rnf213, Nfkb2, Zfp954, Polr2l, Zfp689, Harbi1, Adprs, Gjc2, Slfn2, Eef1akmt1, Coxfa4, Prmt7, Zbtb41, Prkch, Il10rb, Ubr1,
Wtap, Hprt1, Zmat5, Dok2, Timp1, Isoc1, Wdtc1, Slc19a3, Ifitm6, Ccdc6, Atf1, Lman2l, Sacs, Prickle1, Zc3h12a, Setd1a, Mxd4, H1f4, Cfap20dc, Atp7b, Rbm12, Cops7a, Coq5, Cyth3, Rabep2,
Gpatch8, Zap70, Aktip, Naa50, Usp6nl, Slc25a30, Rgs14, Sh2b3, Gm10401, Hint2, Slc39a14, Ece1, Wnt7b, Spi1, Sqstm1, Stoml1, Necap2, Ivd, Fzd4, Serpinb9, Rtn2, Myl12b, Pik3ip1, Blvrb, Rcc1,
Ccr7, Defb33, Pbld1, Luc7l2, Ptpn13, Ppp1r3f, Hpn, 2310057M21Rik, C1qtnf6, Brf1, Mrps5, Cd80, Dnah8, Pigl, Hmgxb4, Marchf8, Rnf150, Haus3, Ddx25, Zpr1, Dffa, Wnk1, Pycr2, Emp3, Nol7,
Cd40lg, D5Ertd579e, Nkx1-1, Camk1d, Tceanc2, Cntrob, Rpl34, Gpr157, Gpsm3, Sdr39u1, Fam163a, Gpr161, Frg2f1, Dennd1b, Slc50a1, Klhl18, Csnk1g1, Zswim5, Slain2, Spred3, Ints3, Ppa1, Ebag9, Tcn2, Tex30,
Ccnt1, Tmbim1, Crip2, Snapc2, Gins2, Tnnc2, Ccpg1, Grpel1, Lamb3, Prss36, Rad18, Ube4b, Txlna, Mtpap, Crybg2, Ublcp1, Nufip1, Shld1, Hint1, Fem1a, Itk, Bcl2l14, Ift122, Pcdh12, Lxn,
Txnl4b, Hdac11, Zeb1, Slc72a1, Mgst2, Mov10, Pnkp, Coro6, Mrps23, Nln, Capn7, Mien1, Flnb, Slco2b1, Pfkfb2, Prpf4b, Lbhd1, Tbc1d13, Grhl1, Rap1gap, Rad21, Nrip1, Gpr151, Rbfa, Ryk,
Dapp1, Ino80c, Unc45a, Ccl25, H2-M3, Safb2, Fam161b, Lsm7, Zfp811, Gtf2h1, Yif1b, Coa8, Ppcdc, R3hdm2, 4930553M12Rik, Ylpm1, Twnk, Bag6, Cdc5l, Edem2, Kiaa0895, Muc1, Snn, Ssr1, Elp2,
Stk4, Topors, Vps37b, Bag4, Spag9, Grk2, Smim10l1, Plekhb1, Ficd, Zbtb6, Atp6v0c, Ptpn4, Man2a1, Speer1f, Dpy30, Asap1, AW554918, Pik3c2a, Mrpl46, Dpp9, Cilk1, Zpbp2, Zfp142, Laptm5, Rnf38,
Cfap210, Ift70a1, Mrpl36, Hnrnpab, Prkra, Ikbke, Sclt1, Igkv14-126, Dimt1, Cd70, Pdap1, Ngdn, Lrrc42, Zfp60, Rxrb, Ms4a4c, Higd1a, Abtb1, Dlg2, Mrpl54, Ndufs2, Prkdc, Rabgef1, Drc10, Tfdp2,
Acads, Gen1, Dpep2, Ces2c, Mau2, Atp5me, Ankrd22, Hnrnpa3, H6pd, Hoxa7, Selenok, Pqbp1, Trbv31, Pla2g15, Hs3st3b1, Tstd3, Dr1, R3hcc1, Slc26a2, Asb13, P4ha1, Ache, Ndufb8, Aasdhppt, Tmem80,
Spc25, Lpp, Pacrg, Tmem156, Cd82, Cmah, Il12a, Nopchap1, Mmachc, Gbp2, Rap1gds1, Thg1l, Sgta, Trip10, Maneal, Hexim1, Adgra2, Adgrl1, Tdg, Xpo5, Rbm20, Pag1, Nod2, Eif3b, Tmed3,
Cbl, Map1lc3a, Arfgef3, Atp6v1g1, Zbtb1, Lime1, Tesc, Zfp263, Bard1, Klrc3, Cbfa2t2, Mcm3, Amz2, Tor3a, Vps36, Fbxw9, Ppp1r9b, Polr3h, Selplg, Ikzf3, Tshz1, Marcks, Cnot4, Shank1, Sit1,
Pgrmc1, Tmem242, F2rl1, Top3b, Prmt6, Polm, Mtln, Nrarp, Htatsf1, Fam20a, Ciart, Nr2c2ap, Gm14326, S100a11, Cdk2ap1, Trex1, Acp6, Enthd1, Hsf1, Impa1, Pja2, Acp5, Lamtor5, Sash3, Ddn,
Gm17535, Zfp1003, Cabcoco1, Dhx37, Tnfrsf1b, Tmem135, Vti1b, Steap1, Pmm2, Lmo1, Magi2, Rab10, Cep83, Bysl, Calm3, Atp5po, Vps25, Mcm2, Ska3, Atp6v1c1, Tbc1d5, Crkl, Fli1, Vps41, Srgn,
Fasl, Kctd18, Mtrr, Trav6n-6, Nudt18, Tdrd9, Tub, Scn2a, Osbpl8, Mgmt, Polr3g, Ccdc167, Prkab1, Nemp2, Cox16, Bcap29, Pdss1, Cstf3, Filip1l, Actr6, Mrps33, Gpkow, Lrig1, Dhx57, Comt,
Hfe, Rhog, Tmem184b, Wdr76, Trib1, Atad5, Ulk2, Uvrag, Gnb1l, Tcirg1, Lsm14b, Ndufa8, Agrp, R3hcc1l, Nars1, Pef1, Tmem38b, Aftph, Anks1, Zranb2, Med18, Wnt9a, Pla2g5, Ch25h, Sphk1,
Cox7c, Lsm4, Engase, Crtc1, Mtpn, Tent4b, Gpat3, Lrrc3c, Prpf39, Exosc3, Abcd4, Eya2, Gpam, Dnajb12, Tmem60, Rbbp6, Lrrc51, Mknk2, Smim29, Bscl2, Dnm1l, Mocs2, Phf14, Trat1, Atad2b,
Nol4l, Glrp1, Plec, Vma12, Ikzf2, Dlk2, Tmem59, Coro7, Tmem240, Gnao1, Ddx42, Eif3d, Grm2, Popdc2, Gtf2a1, Spag5, Meltf, Map3k4, Fam117b, Epn2, H3c1, Fam229b, Ghitm, Decr2, Letm1,
Nae1, Lypla1, Cks2, Cyc1, Midn, Unc5b, Nin, Cacng2, Hectd2, Wbp11, Rps19bp1, Gemin5, Tsen15, Rnf26, Pold4, Btg1, Myo1c, Bfsp2, Radil, Galnt6, Fez1, Mettl14, Cog1, Dok1, Col14a1,
Gm10699, Mtx1, Fnta, Naprt, Rab2a, Pcbp3, Gm42688, Foxc1, Fancc, Plau, Nop10, Inpp5f, Map1a, Mettl23, Zkscan1, Pex12, Ddi2, Tph2, Clptm1l, Snx14, Rwdd4a, Spring1, Phactr4, Dlx4, Sh2d2a,
Zfp65, Cnot8, Amacr, Samhd1, Arhgef1, Smad4, Ppm1j, Dclre1b, Pak4, Atg10, Ms4a7, Rpl37, Asf1b, Dok6, Cripto, Pik3r5, Nsun3, Slc25a42, Fxn, Myo6, Lrrc8b, Lonrf3, Hspa1l, Trbc1, Oscp1,
Gm10801, Ccdc83, Pitpnm1, Arpp21, Sh3glb1, Nwd1, Cope, Setd3, Znhit1, Mx2, Ecsit, Spsb3, Kdelr3, Zfp768, Tesk2, Cpsf4, Dynlt2b, Gtf2h4, Herc6, Abhd16b, Azin1, Ccr1, Ankrd17, Sra1, Med25,
Pcca, Hspa8, Cnot11, Psme4, Ttc34, Hnrnph1, Abcg2, Eeig1, Gtf2e1, Coq9, Csnk1g3, Exo5, Rttn, Nfil3, Inpp4a, Slc36a1, Cmss1, Lrrc47, Tspoap1, Gtf3c6, Eya1, Nelfb, Rab3b, Trpm7, Pak2,
Dmwd, Ccdc66, Msto1, Kank3, Lhpp, Micos10, Klc3, Slc25a11, Sema4b, Tmem186, Acsl1, Sap30, Zfp597, Hmgn5, Trim47, Shc4, Vps45, Noc3l, Plekha2, Tor1aip2, Slc35b2, Csrnp2, Rarg, Leprotl1, Asph,
Rbx1, Adamtsl5, Ptpn1, Dennd6b, Agpat4, Caprin1, Tmed9, Kbtbd7, Rpl36, Trim28, Lax1, Snapin, Gbp4, Hhat, Fndc1, Zdhhc14, Atf3, Sfxn3, Serpinb2, Rlf, Elapor1, Mdm4, Ccdc137, Dctn4, Hspa13,
Stard8, Cdkal1, Slfn1, Sec16a, Ddx21, Zfp821, Kctd17, Mphosph8, Zfp119a, Gba1, Ogfod1, Cct3, Rexo5, Dctpp1, Sav1, Qrich1, Rinl, Rad17, Tpm1, Pkp4, Mrpl1, Gpr174, Pla2g2c, Trp53, Mthfd1l,
Cnnm3, Spty2d1, Rhou, Stag2, Mrps18b, Zfp747l1, Decr1, Gprasp3, D930020B18Rik, Dnaja3, Atp8b2, Mx1, Tmem209, Nupr1, Epc1, Shoc2, Cdca5, Dusp7, Skap1, Bmyc, Slc68a2, Ehbp1l1, Src, Mad2l1bp, Or5b121,
Deup1, Wdr82, Zfp189, Eapp, Ccdc97, Dpf2, Phf21a, Pla2g2e, Thtpa, Wdfy4, H2ac25, H2-T23, Gss, Mkrn2, Dpp4, B3gnt5, Aldh1l2, Ube3d, Abcc10, Rac3, Hopx, Chtf8, Spryd3, Dnmt3b, Cox10,
Fbxo11, Ppil4, Ring1, Tmem161a, Bspry, Ifit1, Zbtb20, Arl1, Nkiras2, Lpin1, Gdi1, Pphln1, Ggta1, Inpp4b, Adarb1, Gxylt1, Tnfrsf25, Dlx1, Cbx7, Ehd4, Slc2a3, Rpl15, Tpm4, Pkn2, Proca1,
Cdyl, Dnaja1, Exosc4, Stx12, Cpa2, Tprkb, Ndc80, Zmat3, Cmtm3, Csrp1, Prpf38b, Tgds, Zfp35, Ccin, Micu2, Hps6, Adamts3, Cib2, Scgb1b3, Marcksl1, Hdlbp, Trim30b, Chmp7, Selp, Id3,
Lonp2, Atg16l1, Asnsd1, Ccdc63, Clta, Cenpf, Mrpl23, Rad52, Hmox1, Hax1, Wdr45, Traf4, Phf20l1, Lztfl1, Tacc1, Gart, Chd7, Bms1, Hspbp1, Unc50, Mitd1, Psmd3, Ndrg4, Ap3s2, Tchp,
Pank2, Egr1, Ifnar1, Pclaf, Mylip, Prorp, Rps3a1, Cnih3, Fam227b, Tspo, Dsel, Aurka, Pip5k1c, Ube2n, Tpp2, Zdhhc17, Pigm, Kdm4c, Rsrp1, Fam234b, Afp, Ube2j1, Cox7a2l, Nsl1, Gm10428,
Ostm1, Lca5l, Hells, Xab2, Cdk17, Gns, Ddx1, Zfyve21, 2510039O18Rik, Alas1, Kcnab2, Ubap1, Cep85l, Rac1, Wdr26, Gid4, Ttll5, Eno3, Hmgb3, Dlg3, Mbd3, Tppp, Galm, Irf2bpl, Cd200r3,
Emc4, Rbsn, Ugt3a1, Dcps, Man1b1, Tecpr2, Tepsin, Erap1, Npl, Bcl10, Cdkn2b, Fam81a, Tmem229b, Otud5, Ikzf4, Usp9x, B4galt1, Slc26a6, Ddb2, Slc6a19, Cnbd2, Cox11, Trim67, Cd3d, Gm4952,
Nipbl, Flrt3, Anapc16, Dcaf5, Ulk4, Rpl23, Rae1, Jade2, Gnl3l, Anapc1, Prcp, Snhg16, Zw10, Aldh9a1, Dusp13, Ghr, Mcee, Otulin, Acin1, Nr6a1, Pgap3, Slc4a8, Ccdc191, Dpy19l1, Mbd5,
Spata32, Trbv21, Elmod3, Abhd18, Slc30a3, Pif1, Mllt3, Med31, Zfp275, Rwdd3, Akr1b1, Gatad1, Rfx3, Pagr1b, Bax, Il22, Ugdh, Galnt2, Kpna4, Phactr1, Klhl3, Tex261, Acvr2a, S100a4, Arb2a,
Tdp1, Ntrk3, Gtf3c3, Dnah1, Mrps16, Rpl13, Lypla2, Tmtc4, F2rl2, Mcl1, Ogdh, Ticam1, Isg20, Fkbpl, Wdr7, Top3a, Atp6v1e1, Adam20, Fbf1, Rb1, Gyg1, Lbp, Mavs, Nol12, Zfp69,
Efna1, Btn1a1, Pdcd10, Kxd1, Uba5, Chek1, Papola, Tasp1, Ctla2b, Ing5, Plcd3, Dcaf4, Ifi202b, Phf8, Trmu, Mrpl3, Serpine1, Ttll13, Hyi, Socs2, Pms1, Dmac2l, Ndufs1, Alkbh2, Gm5141,
Lman2, Sumo2, Orc1, Slc16a10, Pradc1, Lmo2, Sbf2, Thumpd2, Ninj1, Fam98b, Ercc1, Snw1, Qrfp, Emb, Ccdc146, Aurkb, Nat9, Tma16, B230217C12Rik, Polr3d, Nomo1, Nbas, Pold2, Shcbp1, Zfp456,
Sap30bp, Trappc4, Mospd2, Necab3, Slc25a26, Paxx, Zfp180, Ttc1, Nfxl1, Sfxn2, Gm9758, Thoc7, Cpd, Hmgn1, Neurl4, Prelid1, Uqcrc1, Llgl1, Magohb, Mtnr1b, Grk4, Or6f2, Rpa1, Ccdc74a, Atp9a,
Ift25, Nf1, Mrpl14, Ap4e1, Prdm15, Zbtb37, Rad51, Ttc3, Gm43191, Ptpru, Zmat1, Mllt1, Frat2, Traj12, Gpank1, Gm9776, Nup155, Recql5, P4ha3, Tbk1, Lmna, Vps11, Ipo9, Rab15, Ahdc1,
Foxn3, Gsk3a, Dzank1, Myg1, Tnik, Jtb, Acap2, Agk, Cpq, Tmem138, Rin1, Ralgapa1, Rnf32, Tmem256, Pierce2, Sfpq, Serinc5, Rpl4, Heatr5b, Snx12, Ankdd1b, Ppan, Cfap119, Psmd12, Tmem126b,
Bin3, Foxk1, Map2k2, Bcan, Tyw3, Paip2b, Snx1, Tbrg1, Dnajc2, Rhoa, Ppp1r14b, Cdk14, Keap1, Riok3, Mrc1, Fas, Got1, Tspan32, Sorcs2, Pou2f2, Hnrnpul1, Nlgn2, Sh2d1a, Gng5, Fhl4,
Ssbp3, Tmem140, Lgals9, Dynlt4, Acad10, Zkscan17, Zfp444, Ddx55, Rsl1d1, Acot8, Mrpl9, Pdlim7, Psma2, Brme1, Ndufb11, Vipas39, Cul2, Plaat3, Psmb4, Prps1l3, Elk3, Atr, Cystm1, Ppm1g, Arl6ip1,
Zfp653, Ppp1r21, Rpp38, Hgsnat, Zcchc17, Cdc73, Npm3, Lsm6, Retsat, Gsdmd, Ppp2r5c, Hspe1, Trappc3l, Epb41l1, Fosl2, Klhl22, Alg10, Tuba1a, Spidr, Tmem115, Arf1, Atxn2l, Ccdc148, Mmadhc, Cacnb2,
Smurf2, Scamp3, Garin5a, Sez6l2, Dhdds, Ppp4r4, Ppp1r12c, Gpr27, Rbm48, Raf1, Top1, Mettl22, Spsb2, Zfp426, Tacc3, Tns1, Hdac9, Pitpnm3, Tmem234, Sh3gl1, Galnt4, Snrpd2, Pabpc4, Sar1b, Ino80d,
Tmem68, Cyld, Agpat2, Msc, Acadvl, Txn2, Gprasp2, Dmd, Lig4, Tbp, Lmln, Sipa1, Fbxo2, Xrcc1, 1700064H15Rik, Nedd4, Irgm1, Aig1, Nmd3, Cfap54, Kti12, Aggf1, Slc25a17, Plcb4, Rnf220,
Golph3, Ybx3, Ppp1r9a, Gm20479, Ccdc73, Prr14, 4933424G06Rik, Phlpp2, Rnf185, Fyttd1, Kif24, Jun, Smc3, St18, Gimap9, Slamf1, Lrrc14, Casp3, Fbxo42, Ctbp2, Hsd17b7, Gm28845, Ankzf1, Sarnp, Cad,
Gm4861, Tmem63a, Mapk9, Trpd52l3, Adat1, Osgin1, Pip5k1b, Fgfr2, Clcn3, Mapk8, Minpp1, Ctbp1, Or10aa1, Tpm3, Gtpbp2, Meis3, Lpar2, Gatb, Numa1, Nup54, Nup107, Nudt8, Mrps18a, Tox, Gm43720,
Lcmt2, Camk4, Upk1a, Slc30a9, Ang, Phospho2, Clba1, Elapor2, Pbx4, Trp53rka, Knstrn, Dcbld2, Slc39a10, Wrnip1, Kptn, Gtf3c1, Klf7, Supt16, Naa25, Cep295nl, Nhlh1, Dus4l, Pax6, Pcdhga11, Ube2l6,
Wdr47, Cyp2s1, Mpz, Vgll4, Tfb1m, Pip4k2b, Ern1, Bglap, Ercc2, Sema3f, Sec11c, Trim36, Triobp, Traf6, Slc15a4, Cacna1g, Rps6kc1, Slc35h1, Atxn1, Snx2, Necab2, Trp53inp2, Gpatch11, Epsti1, Enah,
Lemd3, Kcna3, Whamm, Spata24, Sirt2, Xxylt1, Slc35f6, Tada3, Ewsr1, Fbxo4, H2bc12, Wnt5b, F8, Rhbdd3, Uap1l1, Urb2, Vps37a, Itih5, Glyr1, Synpo, Fkbp3, Stxbp2, Fubp3, Rnf130, Gstk1,
Tgs1, Rsl24d1, Bambi, Loxhd1, Slc16a13, Pde8a, Dot1l, Zfp672, Aatk, Rpl8, Zfp85, Tas1r1, Lyrm9, Zfp692, Zfp560, Ipo4, St3gal2, Ccdc88a, Nphp4, Slc4a7, Emc1, Pde7a, Ppm1k, Emd, Lhx2,
Atg9a, Rgs16, Clcn6, Desi2, Plch2, Fbxl9, Mier1, Ppp3ca, Tmem106a, Tsga10, Senp8, Adamtsl3, Upf2, Tax1bp1, Psd4, Cul3, Rnf126, Sirt1, Ttc39c, Nrbf2, Sowahc, Otogl, Espl1, Actb, Cd109,
Fank1, Alg8, Trappc13, Hoxa4, Ighv15-2, Treml2, Nfat5, Gsr, Kctd2, Pfdn1, Pnpla3, Ctsb, H2-Eb1, Dctn3, Mtnd2, Gapdh, Sult4a1, Clock, Brd10, Depdc1a, Oxct1, Timm10b, Abtb2, P2ry14, Zfp935,
Kat7, Fermt3, Ccdc22, Pprc1, Nme1, Spopl, Ccnq, Chic2, Simc1, Btbd10, Snx11, Apbb2, Ehmt1, Mfsd12, Tfip11, Osbp, Trappc2b, Gm5475, Pms2, Tubgcp2, Eno4, Cebpd, Kcnh1, Czib, Zswim6,
Zfp385c, Trbv15, Ccndbp1, Arl3, Atg13, Nudcd3, Bbs7, Pgd, Meis2, Rnf167, Insr, Pip4p2, Rpl7, Mccc1, Ap5z1, Snip1, Med29, Atg4a, Skap2, Rdh16f1, 2700049A03Rik, Terf2, Tmem79, Pds5b, Slc30a7,
Mospd3, S100a2, Rgs19, Zbtb24, Ncoa4, Prss50, Matcap1, Cers4, D630036H23Rik, Hecw2, Malsu1, Atp7a, Fam72a, Nanos1, Atpsckmt, Rpgrip1l, Bbs9, Bloc1s2, Mrpl48, Samd15, Epop, Chaf1a, Gpr55, Ak1, Qars1,
Akap10, Polg2, Vps4b, Zfp329, Trf, Ppp1r11, Dennd2d, Bri3, Dgke, Zfp526, Gsap, Il1r2, Rpe, Acox3, Pigh, Nfkbib, Etfbkmt, Rnf11, Zfp300, Eefsec, Vps50, Tti2, Rpp14, Stim1, Aspm,
Riox2, Tmem170, Map2, Ap2s1, Pdzd2, Actr2, Gm37240, Klra7, Sdcbp2, Rrp12, Tm7sf2, Det1, Bud13, Cabp7, S1pr2, Stard7, Wdr11, Adamts4, Psma1, Ssbp4, Tpd52, Cd99l2, Tmed8, Trappc12, Msantd2,
Hpca, Dgka, Tmem237, Vps13a, Ptpn6, Noct, Rab6a, Fars2, Slc9d1, Ccar1, Sh3bp1, Ect2l, Rabgap1l, Dnah6, Mrpl32, Efr3a, Bcl6, Dapk3, Rad9b, Dync1li1, Scrib, Arhgef37, Or5b123, Pir, Dus1l,
Bcat2, Vwa3b, Gtse1, Hif1an, Mysm1, Rbks, Saa2, Aldh16a1, Zfp639, Scap, Hyls1, Bmpr1a, Synj2, Ctif, Rexo2, Mapk8ip2, Rangap1, Ppfibp1, Pum1, Pepd, Gm43302, Nectin3, Zfp346, Mmut, Aatf,
Gbp9, Eloc, Ctso, Gm43552, Foxp1, Ap2a1, Sptbn4, Fastkd2, Camk2a, Rubcnl, Abhd8, Vps16, Adcy3, Nfam1, Osbpl2, Sox4, Shank2, Atxn2, Rxylt1, Nme7, Kmt2d, Bcl7b, H2ac10, Gm20403, Jarid2,
Ilk, Eogt, Ndufc2, Btbd9, Thada, Ggcx, Pgbd1, Sdhb, Hpf1, Pih1d1, Guca2b, Gm15446, Pkp1, Smarca4, Nktr, Thop1, Ssrp1, Tarbp1, Zbtb21, Nop2, Srp19, Arhgap17, Ift172, Tspan5, Ifi27l2a,
Kdm8, Pnpla6, Vgf, Mapkapk3, Uimc1, Lmo4, Usp25, Herc4, Ubtd1, Cyb561d1, Bahcc1, Relch, Klhl25, Specc1l, Rrm2, Crlf1, Zfp696, Traj7, Commd2, Masp2, Ssc4d, Prop1, Ralgapb, Sin3a, Gm5617,
Inhbe, Tex14, Cdc6, Foxo1, Pitpnm2, Sh3bgrl2, Ascc2, Garnl3, Luc7l, Rnf139, Nup62cl, Akap1, Pwwp3a, Zfp64, Satb2, Seh1l, BC106179, Rmi2, Depdc5, Rab23, Rufy1, Uqcr10, Gm3625, Tmem208, Or13a19,
Epg5, Gstm4, Pop4, Gnpda2, Pim2, 2610028H24Rik, Mrpl10, Glrx3, Gemin4, Dhx33, Cks1b, Paox, Cdnf, Kcnn4, Snrpg, Ppp3r1, Atp6v1b2, Snx21, Gm20521, Strap, Rgs10, Il4i1, Atg5, Atg2a, D630039A03Rik,
Cacng3, Eif2b4, Gm527, Nol8, Ankrd13a, Lgals3bp, Cds2, Pcyt1a, Acad12, Dmxl1, Slc4a11, Pdzd9, Defb42, Zfp68, Mctp1, Gm29427, Ldlr, Zmym5, Phf1, Rrbp1, Sema6a, P2rx6, Fbxl17, Zfp449, Polg,
Jsrp1, Cutc, Morc2a, Ttc19, Cdc14b, Rexo1, Cbarp, Ccr8, Ccdc33, Prr29, Cmc2, Esco1, Edc3, Pus10, Rmnd1, Ccdc126, Chd1, Ifi214, Dglucy, Cluh, Ap1g2, Mrpl44, Sirt6, Ftsj1, Fn3krp,
Tomm40l, Ltv1, Rnf113a1, Crlf3, Capns1, Atrx, Cdc20b, Ssna1, Ptdss2, Akap13, Celsr1, Zfp599, Zfp764l1, Klhl6, Sla, Psmd8, Ccm2, Rbms1, Wdr89, Rab6b, Mcm3ap, Grwd1, Eif1ad, Ell, Rpl41,
Siah1b, Eif2b3, Sidt2, Katnal2, Ank1, Ccdc122, Orm1, Ube2z, Aurkaip1, Chka, Brca2, Rsad1, Hs6st3, Tspyl4, Gabarapl2, Dhx8, Dock9, Fbxw4, Tor1aip1, Oacyl, Bltp1, Tbx21, Txndc16, Tra2a, St8sia6,
Mknk1, Dnaaf6, Fgl2, Fbxo7, Mdfic, Samd3, Il2ra, Nucb1, Sbno2, Mettl25b, Mrps24, Tpbpa, Snrpa, Smim30, Ccdc18, Aldh3a1, Mterf4, Pdgfb, Sucla2, Hnrnpf, Mrpl12, Abca17, Epb41, Dqx1, Myo1f,
Ap4b1, Cyp4f13, Ubap2, Sc5d, Nup88, Nlrp1a, Ppp1r15b, Pigv, Celf6, Atp2b1, Pex11a, Aste1, Bbip1, Wdr38, Tmsb4x, Akt1s1, Hsf5, Clec2d, Dzip1, Cyfip2, Il6, Rassf2, Cox14, Atm, Borcs6,
Myl4, Psmb9, Cdk5rap2, Chchd5, Siglecg, Zfp24, Adtrp, Pdcd5, Chpf2, Mettl13, Rab28, Ptcd3, Ccl3, Sh3d19, Tsr1, Per2, Magi3, Cnpy3, Wdr44, Casp4, Stap1, Morc3, Fbxo25, Ddost, Arl6ip6,
Cobll1, Rasa3, Dnah2, Morn2, Dmrt1, Mrpl16, Cpt2, Ifngr1, Sacm1l, 4930579F01Rik, Rab22a, Ssh1, Fancg, Trmt11, Cisd3, Ints10, Plod3, Oser1, Pop7, Tent5c, Ints2, Prdx6, Mphosph10, Rwdd2b, Sugct,
Lzic, Snx8, Dhrs13, Mpzl3, Golga3, Prpsap2, Asb1, Ctdsp1, Maco1, Afmid, Ctnnb1, Ccdc77, Nup58, Cuedc1, Rest, Cyb5d1, Arid4b, BC024978, Dusp12, Jmjd6, Rbm6, Irag2, Akr7a5, Epo, Tmem120a,
Zfp28, Neil3, Rbm19, Prkx, Spats1, Eif2b2, Arhgef18, Galr3, Tpbg, Slc25a45, Nckipsd, Zfp207, Usf2, Map2k7, Ttll4, 1810024B03Rik, Stx4a, Prmt9, Traf1, Abcf2, Chst10, Pecr, Whr1, Rnaseh2a, Gabpb1,
Itga7, Ifit2, Fbxo6, Spryd7, Adam23, Kif20b, Atp6v0b, Ebpl, Hat1, Wdfy3, Peli1, Zer1, Ndrg1, Glrx5, Zfp984, Gpr171, Ehd3, Ranbp9, Bpifc, Ints11, Slc25a20, Anp32e, Wdhd1, Gm9903, Mapkbp1,
Pdcd11, Pigk, Bivm, Hddc2, Atp9b, Gm10718, Trmo, Slc25a44, Taf1d, Or2b11, Gm10719, Spata17, Mtg2, Xntrpc, Btrc, Zfp326, H2az1, Cyb561d2, Nip7, Itsn1, Fam216a, Golga1, Ndufs6, Ankrd9, Cop1,
Pdgfra, Zswim7, Plin2, Prdm10, Ccdc86, Gcsh, Araf, Arl4a, 2310061I04Rik, Rpl21, Nherf2, Gad2, Tmem39a, Bloc1s6, Zbtb32, Lat2, Atp5mc3, Zfp687, Gpr87, Prss16, Yae1d1, Lpin2, Zfp12, Rplp1, Septin11,
Tprn, Agps, Hsdl1, Thoc3, Chrdl2, Gk5, Cd63, Cep44, Snx27, Tm9sf2, Vps37d, Bckdhb, Timm10, Kdm2b, Amdhd1, Cxcr5, Uhrf2, Fcgr4, H2-Aa, Thap4, Slc66a1, Ift27, Tstd1, Ankrd60, Tspan17,
Pard6b, H2-DMa, Bcl7a, Mix23, Brd2, Btd, Tmod3, Zfp707, Pdcl3, Srcap, Ap1s3, Apobec3, Rita1, Asap2, Herc3, Tbc1d15, Slc38a9, Psmd11, Zdhhc23, Socs5, Zfc3h1, Cr1l, Endov, Cacna1a, Ipo8,
Nedd4l, Fcrl6, Zmym6, Bdp1, D2hgdh, Zfp932, Prr14l, Wdr13, Rpf1, Prcc, Zfand2a, Cox5b, Slc31a2, Fkbp15, Pdia3, Zmpste24, Eif4b, Ticam2, Sypl1, Tcf7, Slc10a7, Fbxo8, Egf, Nfyc, Ivns1abp,
Pacc1, Fggy, Icos, Ldhb, Sart3, Trim25, Wdr24, Lztr1, Map10, Slc12a5, Zc3h18, A730061H03Rik, Dph5, Arid3b, Il21, Parp2, Ecd, Esf1, Odc1, S1pr1, Sptbn1, Lilrb4b, Kcmf1, Ndufv2, Arap2,
Xylb, Tmem184c, Fgfbp3, Esyt1, Hnrnpll, Armc7, Ubr7, Ccs, Ptk2b, Pfkfb1, Timm17b, Txnrd2, Bbs5, Gtpbp10, Mmp14, Zfp771, Fam162a, Svil, H2ax, Dexi, Gtf2h3, Hivep1, Ifi206, Spns2, Kifc1,
Ccdc15, Igf1r, Ccdc12, Ppp2r1b, Iqck, Mfap3l, Gab3, Cdk1, Hikeshi, Fam43a, Il9r, Il1r1, Cdca4, Leo1, Utp15, Hip1, Incenp, Helz, Cdk6, Syvn1, Trir, Fbxl13, Ube2g2, Tulp4, Rnase6,
Dact1, Cox6c, Eif2b5, Hnrnpa0, Rdh10, Pinx1, Trim46, Rab3gap2, Gm7008, Rnaseh2b, Fkbp2, Gzmk, Mon2, Csgalnact2, Cacfd1, Shisa7, Zfp518a, Etv6, Gprin3, Nox1, Capn1, Lbx1, Arsg, Ppara, Washc3,
Exosc10, Morf4l1, Smad6, Zfp458, Sfi1, Vcpkmt, Slc35b3, Arx, Nipal1, Tmem131l, Rpusd2, Tmem147, Hlf, Sem1, Dtx3l, C2cd2, Rpl22l1, Chst9, Ubiad1, Ank2, Gsg1l, Cradd, Coil, Pelp1, Asns,
Parp3, Prpf3, Rpl36a, Scamp2, Srrm3, Ppp2r5a, Rpl37a, Ccdc134, Nit1, Zc3h3, Casc3, Macroh2a1, Adap1, Mgme1, Tmco1, Gm28778, Camk2n2, Slc9a9, Ccdc85c, Ncbp2as2, Got2, Atp6v1g2, Tmem218, Srsf6, Mipep,
Gm10392, Tmub1, Rhobtb1, Ndufs7, Pde9a, Dolpp1, Bnip3, Ubxn7, B3galt6, Rps21, Ric8a, Clic1, Batf, Mtr, Bbc3, Gstcd, Kash5, Unk, Cacna1c, Kif3b, Xpnpep3, Tstd2, Rbis, Myh9, Rif1
